# dolichol-phosphate-mannose synthase complex

Organism: Bos taurus
Source: Gene Ontology annotations
Aspect: cellular component
Evidence codes: IBA biological aspect of ancestor; IEA electronic annotation

A protein complex that possesses dolichyl-phosphate beta-D-mannosyltransferase activity; contains a catalytic subunit, a regulatory subunit, and a third subunit that stabilizes the complex. In human and several other metazoa, the subunits are named DPM1, DPM2 and DPM3, respectively.

Genes annotated directly (3):
- DPM1 (dolichyl-phosphate mannosyltransferase subunit 1, catalytic): part of, IEA
- DPM2 (dolichyl-phosphate mannosyltransferase subunit 2, regulatory): part of, IBA; IEA
- DPM3 (dolichyl-phosphate mannosyltransferase subunit 3, regulatory): part of, IBA; IEA

Identifier: GO:0033185
Synonyms: dolichyl-phosphate beta-D-mannosyltransferase complex; DPM synthase complex
Parent terms: is a mannosyltransferase complex
